Organism: Nakaseomyces glabratus CBS 138
Source: Gene Ontology annotations
Aspect: molecular function
Evidence codes: IEA electronic annotation

Genes annotated directly (1):
- CAGL0K11506g: enables, IEA

GO term: double-stranded DNA 5'-3' DNA exonuclease activity
Catalysis of the sequential cleavage of mononucleotides from a free 5' terminus of a double-stranded DNA molecule.
Identifier: GO:0051908
Synonyms: double-stranded DNA 5'-3' exodeoxyribonuclease activity
Parent terms: is a double-stranded DNA exodeoxyribonuclease activity; is a 5'-3' DNA exonuclease activity
